Organism: Homo sapiens
Source: Harmonizome dataset HMDB Metabolites of Enzymes
Set type: metabolite
Association: protein-metabolite associations by manual literature curation
Measurement: association by literature curation

Genes (34):
CETP DGAT2 LPL APOC3 SLC27A1 MTTP MOGAT2 MOGAT3 APOB PNPLA4 PNLIPRP2 LIPG PNLIPRP1 LIPF CPT1B PNLIP APOA5 DGAT1 PLB1 APOA4 CPT1A LIPE CEL P4HB APOA1
APOE CD36 LIPC MGLL CPT2 CES1 PNPLA3 LIPA MOGAT1

Set: TG(22:0/20:4(8Z,11Z,14Z,17Z)/24:1(15Z))
Link: http://www.hmdb.ca/metabolites/HMDB46890
